# genital disc primordium

Organism: Drosophila melanogaster
Source: FlyBase phenotype annotations (phenotypic class, or the anatomical structure affected)

Primordium from which the genital disc develops.

Genes whose perturbation gives this phenotype (17):
- spi (spitz): spi<2> PMID:15893978
- Pc (Polycomb): Pc<3> (ectopic) PMID:15893978
- hh (hedgehog): hh<unspecified> PMID:15893978
- abd-A (abdominal A): abd-A<MX1> PMID:15893978
- Abd-B (Abdominal B): Abd-B<iab8-D14> PMID:15893978; Abd-B<Uab-1> PMID:15893978; Abd-B<M5> PMID:16319117
- pnt (pointed): pnt<Δ88> PMID:15893978
- tkv (thickveins): tkv<unspecified> PMID:15893978
- cad (caudal): cad<2> PMID:15893978
- Egfr (Epidermal growth factor receptor): Egfr<f1> PMID:15893978
- wg (wingless): wg<l-17> PMID:15893978
- en (engrailed): en<E> PMID:15893978
- dpp (decapentaplegic): dpp<unspecified> PMID:15893978
- rho (rhomboid): rho<7M43> PMID:15893978
- ptc (patched): ptc<9> PMID:15893978
- S (Star): S<IIN> PMID:15893978
- aos (argos): aos<Δ7> PMID:15893978
- sim (single-minded): sim<unspecified> PMID:15893978; sim<2> PMID:12221007

Further genes annotated to more specific terms (1):
- ix (intersex)

Identifier: FBbt:00001661
Parent terms: is a imaginal disc primordium; part of late extended germ band embryo
Child terms with annotated genes: male genital disc primordium (1)
